syndromic X-linked mental retardation Hough type
Danio rerio, Alliance of Genome Resources disease annotations

A syndromic X-linked intellectual disability that is characterized by delayed development, intellectual disability, speech and language delay, and early-onset seizures and that has material basis in hemizygous or heterozygous mutation in the CNKSR2 gene on chromosome Xp22.

Identifier: DOID:0080242
Synonyms: CNKSR2-RELATED CONDITION; Houge-type X-linked syndromic mental retardation; intellectual developmental disorder, X-linked, syndromic, Houge type; INTELLECTUAL DISABILITY, X-LINKED, SYNDROMIC, HOUGE TYPE; MRXSHG
Parent terms: is a syndromic X-linked intellectual disability
Evidence codes: IEA electronic annotation

Associated genes (2):
- cnksr2b (connector enhancer of kinase suppressor of Ras 2b): implicated via orthology, IEA based on CNKSR2 (Hsa)
- cnksr2a (connector enhancer of kinase suppressor of Ras 2a): implicated via orthology, IEA based on CNKSR2 (Hsa)
